# dihydronicotinamide riboside quinone reductase activity (GO:0001512)

Organism: Homo sapiens
Source: miEAA, GO Annotations indirect mature

microRNAs (60):
hsa-miR-122-3p, hsa-miR-1227-3p, hsa-miR-1228-3p, hsa-miR-1247-3p, hsa-miR-1278, hsa-miR-1304-3p, hsa-miR-1307-3p, hsa-miR-193a-3p, hsa-miR-193b-3p, hsa-miR-1976, hsa-miR-2115-5p, hsa-miR-2276-3p, hsa-miR-3187-3p, hsa-miR-3190-5p, hsa-miR-3194-3p, hsa-miR-320a-3p, hsa-miR-320b, hsa-miR-320c, hsa-miR-320d, hsa-miR-4258, hsa-miR-4267, hsa-miR-4268, hsa-miR-4279, hsa-miR-4284, hsa-miR-4429,
hsa-miR-4448, hsa-miR-4529-5p, hsa-miR-4638-5p, hsa-miR-4701-5p, hsa-miR-4707-3p, hsa-miR-4715-3p, hsa-miR-4722-3p, hsa-miR-4735-5p, hsa-miR-4772-3p, hsa-miR-4775, hsa-miR-4794, hsa-miR-5001-3p, hsa-miR-516a-3p, hsa-miR-516b-3p, hsa-miR-576-3p, hsa-miR-664a-5p, hsa-miR-6727-3p, hsa-miR-6728-3p, hsa-miR-6741-3p, hsa-miR-6747-3p, hsa-miR-6765-3p, hsa-miR-6772-3p, hsa-miR-6778-3p, hsa-miR-6789-3p, hsa-miR-6791-3p,
hsa-miR-6796-3p, hsa-miR-6829-3p, hsa-miR-6836-3p, hsa-miR-6890-3p, hsa-miR-7151-3p, hsa-miR-7162-5p, hsa-miR-7977, hsa-miR-892b, hsa-miR-9-3p, hsa-miR-941
